Organism: Homo sapiens
Source: Harmonizome dataset Roadmap Epigenomics Histone Modification Site Profiles
Set type: histone modification site profile
Association: gene-histone modification site profile associations by modification of histone near gene in cell or tissue
Measurement: histone DNA-binding by ChIP-seq

Genes (2161):
AADAT, AAK1, AAMP, AAR2, AARD, AARSD1, AASDH, AASDHPPT, ABCA11P, ABCA5, ABCB10, ABCB4, ABCB7, ABCC1, ABCC10, ABCC3, ABCC5, ABCC6, ABCC6P1, ABCC6P2, ABCD2, ABCD3, ABCE1, ABCG2, ABCG4,
ABHD10, ABHD11, ABHD12, ABHD13, ABHD14A, ABHD14A-ACY1, ABHD14B, ABHD17B, ABHD18, ABHD2, ABHD5, ABHD8, ABI2, ABI3BP, ABITRAM, ABLIM2, ABTB1, ABTB2, ACAA2, ACACA, ACAD11, ACAD8, ACAD9, ACADL, ACADS,
ACADSB, ACAN, ACAT1, ACBD3, ACCS, ACER2, ACER3, ACIN1, ACO1, ACOT12, ACOT8, ACOX1, ACOXL, ACP2, ACP6, ACRBP, ACSF2, ACSL1, ACSL3, ACSS1, ACSS3, ACTB, ACTC1, ACTL6A, ACTN2,
ACTR10, ACTR3, ACTR3B, ACTR3C, ACTR5, ACVR1, ACVR1C, ACY1, ACYP1, ADA, ADAM17, ADAM23, ADAM32, ADAM9, ADAMTS12, ADAMTS14, ADAMTS17, ADAMTS19, ADAMTS20, ADAMTS3, ADAMTS7, ADAMTSL1, ADAMTSL3, ADAMTSL4, ADARB1,
ADARB2, ADAT1, ADAT2, ADCK1, ADCY1, ADCY6, ADCY9, ADD1, ADGB, ADGRA3, ADGRF4, ADGRG6, ADGRL4, ADGRV1, ADH5, ADHFE1, ADIPOR2, ADK, ADM, ADM5, ADNP, ADNP2, ADORA2A-AS1, ADPRH, ADRA1B,
ADRA2A, ADRB1, ADSL, AFF4, AFG3L1P, AFMID, AFTPH, AGAP2, AGBL2, AGBL3, AGBL4, AGFG2, AGK, AGL, AGO1, AGO3, AGO4, AGPAT1, AGPAT2, AGPAT4, AGPAT5, AGPS, AGTPBP1, AGTR1, AHCTF1,
AHCY, AHCYL1, AHI1, AHSA1, AIG1, AIP, AK2, AK7, AK9, AKAP11, AKAP13, AKAP5, AKAP7, AKAP9, AKIP1, AKIRIN1, AKR1A1, AKR1E2, AKR7A2, AKR7A3, AKR7L, AKTIP, ALAS1, ALDH16A1, ALDH18A1,
ALDH1A2, ALDH1A3, ALDH2, ALDH5A1, ALDH6A1, ALDOA, ALDOC, ALG1, ALG10B, ALG11, ALG12, ALG14, ALG1L1P, ALG2, ALKAL1, ALKBH1, ALKBH3, ALKBH4, ALKBH6, ALKBH8, ALMS1, ALOX12, ALOX5, ALS2, ALS2CL,
ALX1, ALYREF, AMDHD1, AMDHD2, AMER1, AMER3, AMFR, AMH, AMIGO1, AMIGO2, AMMECR1L, AMN1, AMOT, AMZ2, AMZ2P1, ANAPC1, ANAPC10, ANAPC13, ANAPC15, ANAPC2, ANAPC4, ANGEL1, ANGEL2, ANGPTL2, ANGPTL4,
ANK2, ANK3, ANKEF1, ANKH, ANKIB1, ANKK1, ANKMY2, ANKRA2, ANKRD10, ANKRD11, ANKRD12, ANKRD13C, ANKRD16, ANKRD17, ANKRD18A, ANKRD18B, ANKRD18DP, ANKRD20A1, ANKRD20A5P, ANKRD26P3, ANKRD27, ANKRD29, ANKRD30BL, ANKRD31, ANKRD33B,
ANKRD34A, ANKRD35, ANKRD36, ANKRD36B, ANKRD37, ANKRD40, ANKRD44, ANKRD45, ANKRD46, ANKRD49, ANKRD50, ANKRD53, ANKRD6, ANKS1B, ANKS3, ANKS6, ANKZF1, ANLN, ANO10, ANO3, ANO5, ANO6, ANTKMT, ANXA4, AOPEP,
AOX1, AP1AR, AP1S2, AP1S3, AP2A2, AP3B2, AP3M1, AP3M2, AP4M1, AP5M1, AP5S1, AP5Z1, APBA1, APBB1, APBB3, APC, APCDD1L, APEH, APEX1, APEX2, APH1B, APIP, APLF, APLP2, APMAP,
APOBEC3D, APOC1P1, APOM, APOO, APOOL, APPL1, APPL2, APRT, AQP11, ARAP2, ARB2A, ARC, AREG, AREL1, ARF1, ARF3, ARF4, ARF5, ARFGAP1, ARFGAP2, ARFGEF1, ARFGEF2, ARFGEF3, ARFIP1, ARFIP2,
ARG2, ARHGAP1, ARHGAP10, ARHGAP12, ARHGAP17, ARHGAP18, ARHGAP22, ARHGAP24, ARHGAP26, ARHGAP31, ARHGAP33, ARHGAP40, ARHGAP42, ARHGAP5, ARHGAP6, ARHGEF1, ARHGEF10, ARHGEF12, ARHGEF16, ARHGEF18, ARHGEF3, ARHGEF35, ARHGEF37, ARHGEF40, ARHGEF7,
ARHGEF9, ARID3A, ARID4A, ARIH2, ARK2N, ARL11, ARL13B, ARL17A, ARL2BP, ARL3, ARL4C, ARL5B, ARL6, ARL6IP1, ARL6IP6, ARMC10, ARMC3, ARMC5, ARMC6, ARMC7, ARMC9, ARMCX5-GPRASP2, ARMH1, ARMH4, ARNT,
ARNT2, ARPC1A, ARPC1B, ARPC5, ARPIN, ARPIN-AP3S2, ARPP19, ARRB1, ARRDC3, ARRDC4, ARSG, ARSI, ARSK, ART5, ARV1, ASAH2B, ASAP1, ASAP3, ASB1, ASB13, ASB3, ASB6, ASB7, ASB8, ASCC3,
ASF1B, ASH1L, ASH2L, ASIC1, ASL, ASMTL, ASNS, ASNSD1, ASPH, ASPHD2, ASPM, ASPSCR1, ASTE1, ASXL1, ASXL2, ASXL3, ATAD1, ATAD2, ATAD2B, ATAD3A, ATAD3B, ATE1, ATF1, ATF2, ATF7,
ATF7IP2, ATG10, ATG101, ATG13, ATG14, ATG2B, ATG3, ATG4A, ATG4C, ATG4D, ATG5, ATG7, ATG9A, ATIC, ATL2, ATM, ATOSB, ATOX1, ATP10A, ATP10D, ATP11A, ATP11B, ATP1B2, ATP2A2, ATP2C2,
ATP5F1A, ATP5F1C, ATP5IF1, ATP5MC1, ATP5MC2, ATP5PB, ATP5PD, ATP6AP1, ATP6AP2, ATP6V0A1, ATP6V0A2, ATP6V0CP3, ATP6V0D1, ATP6V1B2, ATP6V1C1, ATP6V1C2, ATP6V1D, ATP6V1H, ATP7A, ATP8A1, ATP8A2, ATP8B1, ATP8B5P, ATP9B, ATPAF1,
ATPAF2, ATPSCKMT, ATR, ATRAID, ATRIP, ATRN, ATRNL1, ATRX, ATXN1, ATXN10, ATXN1L, ATXN2L, ATXN7, ATXN7L1, ATXN7L2, AUH, AUP1, AURKC, AUTS2, AVEN, AZIN1, AZU1, B2M, B3GALNT2, B3GAT3,
B3GNT1, B3GNT7, B4GALNT3, B4GALT1, B4GALT5, B9D1, B9D2, BAALC, BABAM2, BACE1, BAG1, BAG3, BAG4, BAG5, BAHCC1, BAIAP2L1, BAIAP3, BANK1, BAP1, BASP1, BATF3, BAZ1B, BBIP1, BBLN, BBS1,
BBS10, BBS12, BBS2, BBS5, BBS9, BCAS2, BCAS3, BCCIP, BCDIN3D, BCKDHA, BCKDHB, BCL10, BCL11B, BCL2, BCL2L11, BCL6B, BCL9L, BCORP1, BDNF-AS, BDP1, BEAN1, BEND5, BEND6, BET1, BET1L,
BEX1, BHLHE40, BHMT2, BICC1, BICDL1, BIK, BIN3, BIRC2, BIRC3, BLCAP, BLM, BLMH, BLOC1S3, BLOC1S5, BLOC1S5-TXNDC5, BLOC1S6, BLVRA, BLVRB, BLZF1, BMAL2, BMF, BMI1, BMP2, BMP2K, BMP3,
BMP8A, BMPER, BMPR1A, BMPR1B, BMPR2, BMS1, BNC2, BNIP2, BNIP3L, BOD1, BOD1L1, BOK, BOLA3, BOLA3-DT, BOP1, BORCS7, BORCS7-ASMT, BPHL, BPTF, BRAF, BRAP, BRCA2, BRCC3, BRD9, BRF1,
BRI3, BRIP1, BRIX1, BRK1, BRME1, BRPF1, BRWD1, BSCL2, BSN, BSN-DT, BST1, BTAF1, BTBD10, BTBD3, BTBD6, BTBD8, BTBD9, BTD, BTF3, BTN2A1, BTN2A3P, BTN3A1, BTN3A2, BTN3A3, BTRC,
BUB1, BUB1B, BUD13, BUD31, BYSL, C10orf53, C10orf88, C11orf24, C11ORF48, C11orf52, C11orf58, C11orf65, C11orf71, C12orf42, C12orf43, C12orf56, C12orf60, C12orf75, C14orf119, C14orf39, C14orf93, C15orf40, C15orf61, C15orf62, C16orf46,
C17orf100, C18ORF21, C19orf47, C19orf73, C1D, C1GALT1, C1GALT1C1, C1orf159, C1orf174, C1orf21, C1orf210, C1orf220, C1orf52, C1orf53, C1orf74, C1orf94, C1QBP, C1QL2, C1QTNF2, C1R, C21orf58, C21orf91, C22orf23, C22orf39, C2CD3,
C2CD4C, C2CD5, C2orf72, C3orf38, C3orf52, C3orf62, C3orf70, C4orf33, C4orf36, C4orf46, C5orf15, C5orf34, C5orf52, C5orf63, C6orf118, C6orf120, C6orf52, C6orf89, C7orf25, C8orf33, C8orf44, C8orf44-SGK3, C8orf48, C8orf76, C8orf82,
C9orf43, C9orf85, CA13, CA2, CA3, CA5B, CA8, CAB39L, CABCOCO1, CABIN1, CABLES2, CABP1, CACFD1, CACHD1, CACNA1A, CACNA1D, CACNA2D1, CACNB2, CACNB3, CACTIN-AS1, CACUL1, CADM4, CADPS2, CAGE1, CAHM,
CALCOCO1, CALCOCO2, CALU, CAMK1, CAMK1D, CAMK2D, CAMK2G, CAMK2N2, CAMK4, CAMKMT, CAMKV, CAMLG, CAMSAP2, CAMSAP3, CAND2, CANX, CAPG, CAPN10, CAPN7, CAPRIN2, CAPS2, CAPZA1, CARD10, CARD11, CARF,
CARNMT1, CARNS1, CARS2, CASC2, CASD1, CASK, CASKIN2, CASP3, CASP8AP2, CAT, CATSPER2, CATSPER2P1, CATSPERT, CBFA2T2, CBFB, CBL, CBLB, CBLC, CBLL1, CBR4, CBX5, CBX7, CBY1, CC2D1A, CC2D2B,
CCAR1, CCBE1, CCDC107, CCDC117, CCDC121, CCDC122, CCDC124, CCDC126, CCDC134, CCDC136, CCDC137, CCDC138, CCDC14, CCDC144CP, CCDC15, CCDC150, CCDC160, CCDC163, CCDC167, CCDC169, CCDC169-SOHLH2, CCDC170, CCDC171, CCDC174, CCDC175,
CCDC178, CCDC18, CCDC180, CCDC181, CCDC28A, CCDC3, CCDC34, CCDC38, CCDC39, CCDC43, CCDC47, CCDC51, CCDC57, CCDC59, CCDC60, CCDC63, CCDC66, CCDC68, CCDC69, CCDC7, CCDC77, CCDC82, CCDC83, CCDC87, CCDC88A,
CCDC88C, CCDC93, CCKBR, CCL2, CCM2, CCNA1, CCNA2, CCNC, CCNDBP1, CCNE2, CCNF, CCNG2, CCNJL, CCNP, CCNQ, CCNT2, CCNYL1, CCPG1, CCS, CCSAP, CCSER2, CCT3, CCT4, CCT5, CCT6A2P,
CCT6B, CCT7, CCZ1, CCZ1B, CD109, CD200, CD24, CD274, CD276, CD302, CD34, CD40, CD47, CD55, CD58, CD70, CD8A, CD99, CD99L2, CD99P1, CDADC1, CDAN1, CDC123, CDC14A, CDC20B,
CDC25A, CDC26, CDC27, CDC37, CDC37L1, CDC42BPA, CDC42SE2, CDCA4, CDCA5, CDCP1, CDH10, CDH11, CDH13, CDH18, CDHR1, CDIN1, CDIPT, CDK1, CDK13, CDK19, CDK20, CDK5R2, CDK5RAP1, CDK5RAP2, CDK5RAP3,
CDK8, CDK9, CDKAL1, CDKL2, CDKL3, CDKL5, CDKN2AIP, CDKN2B, CDKN2B-AS1, CDKN2D, CDO1, CDPF1, CDR2, CDT1, CDYL2, CEBPD, CEBPZ, CECR7, CELF4, CELF6, CELSR2, CELSR3, CEMP1, CENATAC, CENPC,
CENPE, CENPH, CENPL, CENPO, CENPP, CENPQ, CENPT, CEP104, CEP112, CEP126, CEP152, CEP162, CEP164, CEP170, CEP19, CEP192, CEP20, CEP250, CEP290, CEP295, CEP350, CEP44, CEP57, CEP57L1, CEP68,
CEP70, CEP72, CEP76, CEP78, CEP83, CEP89, CEP97, CERK, CERKL, CERS4, CERS5, CERS6, CERT1, CES1P1, CETN3, CETN4P, CFAP144, CFAP161, CFAP20, CFAP206, CFAP20DC, CFAP221, CFAP276, CFAP298, CFAP36,
CFAP410, CFAP418, CFAP43, CFAP44, CFAP46, CFAP47, CFAP53, CFAP58, CFAP61, CFAP65, CFAP69, CFAP70, CFAP95, CFDP1, CFL1P1, CFL2, CFLAR, CFTR, CGGBP1, CGN, CGNL1, CGRRF1, CH25H, CHAC1, CHAC2,
CHAD, CHAMP1, CHCHD1, CHCHD4, CHCHD6, CHCHD7, CHD6, CHD8, CHD9, CHEK2, CHERP, CHFR, CHGB, CHIC1, CHIC2, CHKA, CHKB, CHKB-CPT1B, CHLSN, CHM, CHML, CHMP1A, CHMP2B, CHMP3, CHMP4C,
CHN1, CHN2, CHRAC1, CHRDL1, CHRNA5, CHRNA7, CHRNB4, CHST1, CHST10, CHST13, CHST15, CHST3, CHST9, CHSY1, CHSY3, CHTF8, CHUK, CHURC1, CHURC1-FNTB, CIAO1, CIAPIN1, CIART, CIB2, CIBAR1, CIDEA,
CIDECP1, CIMIP2C, CIMIP6, CINP, CIRBP, CIRSR, CISD2, CIT, CITED2, CIZ1, CKAP2, CKAP2L, CKAP4, CKS2, CLASP1, CLASP2, CLASRP, CLBA1, CLCC1, CLCN2, CLCN3, CLCN4, CLCN6, CLCN7, CLDN1,
CLDN12, CLDN23, CLDND1, CLGN, CLHC1, CLIP1, CLIP3, CLIP4, CLK4, CLMP, CLN8, CLNS1A, CLOCK, CLPSL2, CLPTM1L, CLPX, CLTB, CLTC, CLTCL1, CLUHP3, CLUL1, CLVS2, CLXN, CLYBL, CMBL,
CMC1, CMC2, CMC4, CMPK2, CMSS1, CMTM1, CMTM2, CMTM6, CMTM8, CMTR1, CMYA5, CNBP, CNDP2, CNEP1R1, CNIH3, CNIH4, CNKSR2, CNKSR3, CNNM2, CNNM3, CNOT1, CNOT10, CNOT11, CNOT4, CNOT6,
CNOT6L, CNOT7, CNPPD1, CNTD1, CNTLN, CNTN4, CNTN5, CNTNAP2, CNTNAP3B, COA1, COA3, COA4, COA5, COA6, COA8, COBL, COBLL1, COCH, COG1, COG2, COG3, COG7, COG8, COL11A1, COL12A1,
COL15A1, COL1A2, COL21A1, COL22A1, COL25A1, COL27A1, COL2A1, COL4A3, COL4A4, COL5A3, COL8A1, COMMD1, COMMD10, COMMD2, COMMD3, COMMD3-BMI1, COMMD6, COMMD8, COMP, COMT, COPB1, COPB2, COPG2, COPS2, COPS4,
COPS5, COPS7B, COQ10B, COQ3, COQ6, COQ7, COQ8A, COQ9, CORO1C, CORO2B, COTL1, COX10, COX11, COX15, COX16, COX17, COX18, COX19, COX4I1, COX5B, COX6A1, COX7A2L, COXFA4L3, CPA6, CPD,
CPE, CPEB3, CPEB4, CPED1, CPLANE1, CPNE1, CPNE7, CPNE8, CPOX, CPPED1, CPQ, CPSF2, CPSF3, CPSF4, CPVL, CR1, CR1L, CR2, CRACR2A, CRACR2B, CRBN, CRCP, CREB1, CREB3, CREBRF,
CREG2, CRELD1, CRELD2, CRIM1, CRIP2, CRIPT, CRISP2, CRISPLD1, CRK, CRKL, CRLF3, CROT, CRTAC1, CRTC1, CRTC3, CRY1, CRYBA2, CRYGD, CRYGN, CRYL1, CSF1, CSGALNACT2, CSNK1D, CSNK1G2, CSNK1G3,
CSNK2A2, CSRNP2, CSRP2, CST3, CST6, CSTF2, CSTPP1, CT62, CTBS, CTC1, CTDP1, CTDSPL, CTDSPL2, CTHRC1, CTNNA1, CTNNB1, CTNNBIP1, CTNNBL1, CTNND2, CTNS, CTR9, CTSC, CTSF, CTSL, CTSO,
CTU2, CUEDC2, CUL1, CUL3, CUL4A, CUX1, CWC15, CWC25, CWC27, CWF19L1, CWF19L2, CWH43, CXCL12, CXCL2, CXCL3, CXCL5, CXorf58, CYB561, CYB5A, CYB5B, CYB5R1, CYB5R2, CYB5R3, CYB5R5, CYCS,
CYFIP1, CYFIP2, CYLD, CYP1B1, CYP24A1, CYP2J2, CYP2U1, CYP39A1, CYP4V2, CYP4X1, CYP7B1, CYRIA, CYRIB, CYTL1, CYYR1, CZIB, D2HGDH, DAAM2, DACH2, DACT1, DACT2, DAGLA, DAGLB, DAP, DAP3,
DAPK2, DAPK3, DAPP1, DARS1, DARS2, DAW1, DAZAP2, DBF4, DBT, DBX2, DCAF10, DCAF11, DCAF12L1, DCAF12L2, DCAF16, DCAF17, DCAF5, DCAF6, DCAF8, DCAKD, DCC, DCDC1, DCHS2, DCK, DCLK1,
DCLRE1C, DCP1A, DCP1B, DCPS, DCTD, DCTN1, DCTN6, DCUN1D1, DCUN1D2, DDA1, DDB1, DDHD2, DDIT4L, DDOST, DDX10, DDX11L2, DDX17, DDX18, DDX19A, DDX19B, DDX20, DDX21, DDX24, DDX31, DDX41,
DDX46, DDX47, DDX49, DDX5, DDX50, DDX52, DDX54, DDX59, DDX60, DECR1, DEK, DEMA1, DENND1A, DENND2C, DENND3, DENND4A, DENND5A, DENND6A, DEPDC1, DEPDC1B, DEPDC4, DEPDC7, DERA, DERL1, DESI2,
DET1, DEUP1, DGAT2, DGCR5, DGCR6, DGCR6L, DGCR8, DGKD, DGKE, DGKG, DGKI, DGKQ, DHCR24, DHCR7, DHDDS, DHDH, DHFR, DHFR2, DHODH, DHPS, DHRS12, DHRS13, DHRS3, DHRS4, DHRS4L1,
DHRS4L2, DHRS7, DHRS7B, DHRSX, DHX15, DHX29, DHX30, DHX35, DHX38, DHX40, DHX57, DHX8, DIAPH2, DIAPH3, DICER1, DICER1-AS1, DIMT1, DIP2A, DIPK1A, DIRAS2, DIRC3, DIS3, DIS3L2, DISC1, DISP1,
DISP2, DKK2, DLD, DLEU1, DLG5, DLGAP5, DLL4, DLX4, DLX6, DMAC2, DMAP1, DMC1, DMGDH, DMRTA2, DMTF1, DMXL1, DMXL2, DNA2, DNAAF3, DNAAF4-CCPG1, DNAAF8, DNAAF9, DNAH10, DNAH11, DNAH12,
DNAH3, DNAH6, DNAH7, DNAH8, DNAI7, DNAJA1, DNAJA2, DNAJA3, DNAJB11, DNAJB9, DNAJC10, DNAJC11, DNAJC13, DNAJC17, DNAJC18, DNAJC19, DNAJC21, DNAJC24, DNAJC25, DNAJC25-GNG10, DNAJC27, DNAJC27-AS1, DNAJC3, DNAJC30, DNAJC5,
DNAL1, DNAL4, DNALI1, DNASE1L1, DNASE1L2, DNER, DNM1L, DNM1P46, DNM3, DNMT3A, DOCK11, DOCK2, DOCK4, DOCK6, DOCK7, DOCK8, DOCK9, DOK4, DOK5, DOLK, DOLPP1, DONSON, DORIP1, DPAGT1, DPCD,
DPF2, DPH6, DPP3, DPY19L2, DPY19L2P2, DPY19L2P4, DPY19L3, DPY19L4, DPY30, DPYD, DPYS, DPYSL2, DPYSL5, DR1, DRAM1, DRAM2, DRC1, DRC2, DRD5, DRG1, DRG2, DSCAM, DSCC1, DSEL, DSG2,
DSN1, DSTN, DTNB, DTWD1, DTWD2, DTX2, DTX2P1-UPK3BP1-PMS2P11, DTX3, DTX3L, DTYMK, DUOX1, DUOXA1, DUS2, DUS4L, DUSP1, DUSP10, DUSP15, DUSP16, DUSP18, DUSP19, DUSP2, DUSP26, DUSP3, DUSP5, DUSP6,
DUT, DVL2, DYDC1, DYDC2, DYM, DYNC1I1, DYNC1LI1, DYNC1LI2, DYNC2LI1, DYNLL1, DYNLRB1, DYNLRB2, DYNLT3, DYRK1B, DYRK3, DZANK1, DZIP3, E2F1, E2F2, E2F5, E2F6, E2F7, EAF1, EAF2, EARS2,
EBAG9, EBF2, EBPL, ECD, ECH1, ECHDC1, ECHDC3, ECRG4, ECSIT, ECT2L, EDC3, EDEM2, EDEM3, EDF1, EDN2, EDRF1, EEA1, EEF1B2, EEF1DP3, EEF2KMT, EEFSEC, EEIG2, EEPD1, EFCAB10, EFCAB13,
EFCAB6, EFCAB7, EFCC1, EFHC1, EFHC2, EFHD1, EFL1, EFNA1, EFNB3, EFR3B, EFS, EFTUD2, EGFEM1P, EGFLAM, EGLN3, EGR1, EGR3, EGR4, EHD4, EHHADH, EI24, EID1, EID2, EID2B, EID3,
EIF1AD, EIF1AX, EIF1AY, EIF1B, EIF2AK2, EIF2AK3, EIF2AK4, EIF2B2, EIF2B3, EIF2B4, EIF2B5, EIF2D, EIF2S2, EIF3A, EIF3B, EIF3D, EIF3E, EIF3F, EIF3G, EIF3H, EIF3I, EIF3J, EIF3K, EIF3M, EIF4A3,
EIF4B, EIF4E2, EIF4EBP3, EIF4ENIF1, EIF4H, EIF5, EIF5A2, ELAC1, ELAC2, ELAVL2, ELFN2, ELK1, ELL3, ELMO2, ELMOD1, ELMOD2, ELOF1, ELOVL1, ELOVL2, ELOVL4, ELP2, ELP3, ELP4, ELP6, EMC10,
EMC2, EMC3, EMC4, EMC7, EMC8, EME1, EME2, EMID1, EMILIN2, EML2, EML4, EML5, EMSY, EMX1, ENAH, ENDOD1, ENDOV, ENGASE, ENHO, ENO4, ENOPH1, ENOSF1, ENOX1, ENOX2, ENPP1,
ENPP4, ENPP5, ENTPD3, ENTPD3-AS1, ENTPD4, ENTPD6, ENTPD7, ENTPD8, ENY2, EP300, EPB41L4A, EPB41L5, EPC1, EPC2, EPG5, EPHA1, EPHA3, EPHA4, EPHA6, EPHB6, EPHX1, EPHX2, EPHX4, EPM2AIP1, EPN1,
EPO, EPRS1, EPS15L1, EPS8, ERAL1, ERAP1, ERBB2, ERBB3, ERC1, ERC2, ERCC3, ERCC4, ERCC5, ERCC6L, ERCC6L2, EREG, ERG28, ERGIC3, ERH, ERI1, ERI3, ERICH1, ERICH3, ERICH5, ERICH6,
ERLEC1, ERLIN1, ERLIN2, ERMAP, ERMARD, ERMP1, ERN1, ERO1A, ERO1B, ERP29, ERP44, ERRFI1, ERV3-1, ERVMER34-1, ESAM, ESF1, ESM1, ESR2, ESRRA, ETAA1, ETF1, ETFA, ETFB, ETFDH, ETNK1,
ETNK2, ETNPPL, ETV5, ETV6, EVA1C, EVI5L, EVPLL, EWSR1, EXD3, EXO1, EXO5, EXOC1, EXOC2, EXOC3, EXOC3-AS1, EXOC4, EXOC5, EXOC7, EXOG, EXOSC1, EXOSC10, EXOSC3, EXOSC5, EXOSC7, EXOSC9,
EXTL3, EYA3, EZH1, EZH2, F11R, F2R, F3, F8A1, F8A2, FA2H, FAAH2, FABP3, FADS2, FADS3, FAF1, FAF2, FAHD2A, FAHD2B, FAIM, FAIM2, FAM110A, FAM110B, FAM111B, FAM114A2, FAM117B,
FAM120A, FAM120A2P, FAM120B, FAM120C, FAM124A, FAM131B, FAM135A, FAM13C, FAM149A, FAM149B1, FAM151B, FAM153CP, FAM161A, FAM162B, FAM168B, FAM171B, FAM174A, FAM174B, FAM184B, FAM185A, FAM201A, FAM20A, FAM216A, FAM217B, FAM218A,
FAM222A, FAM227B, FAM228A, FAM229B, FAM27B, FAM27C, FAM3A, FAM3C, FAM47E-STBD1, FAM66A, FAM66B, FAM66C, FAM66D, FAM66E, FAM76A, FAM81A, FAM86B1, FAM86B2, FAM86C1P, FAM86C2P, FAM86DP, FAM86EP, FAM86FP, FAM86HP, FAM89A,
FAM91A1, FAN1, FANCB, FANCC, FANCD2, FANCL, FANK1, FARP1, FARS2, FASN, FASTKD1, FASTKD3, FAT4, FAXC, FBF1, FBH1, FBL, FBLIM1, FBLL1, FBLN5, FBLN7, FBN1, FBN2, FBXL13, FBXL2,
FBXL20, FBXL21P, FBXL4, FBXL5, FBXL6, FBXL7, FBXO10, FBXO11, FBXO15, FBXO17, FBXO21, FBXO25, FBXO3, FBXO30, FBXO31, FBXO32, FBXO38, FBXO39, FBXO42, FBXO44, FBXO45, FBXO46, FBXO47, FBXO48, FBXO7,
FBXW11, FBXW2, FBXW4, FBXW8, FBXW9, FCHO2, FCHSD1, FCHSD2, FDX2, FDXACB1, FECH, FEM1B, FEN1, FER1L5, FERMT2, FERRY3, FGD3, FGF14-IT1, FGF19, FGF20, FGF5, FGFR1OP2, FGFR4, FGGY, FHAD1,
FHIP1A, FHIP1B, FHIP2B, FHIT, FHOD1, FHOD3, FIBCD1, FICD, FIG4, FIGN, FIGNL1, FIP1L1, FKBP14, FKBP15, FKBP4, FKBP7, FKBP9, FKRP, FKTN, FLCN, FLJ16779, FLJ30679, FLJ37035, FLOT2, FLRT3,
FLT1, FLT3, FLT4, FLVCR2, FLYWCH2, FMC1, FMN1, FMNL1, FMNL3, FMO5, FMR1, FN1, FN3KRP, FNBP1, FNBP1L, FNBP4, FNDC3A, FNDC3B, FNIP1, FNIP2, FOLH1, FOSL2, FOXA1, FOXC2, FOXD3,
FOXI3, FOXJ1, FOXM1, FOXN2, FSAF1, GABPB1-IT1, GARIN5A, GASK1A, GATD3, GOLM2, GPAT3, GPAT4, GRK3, HAPSTR1, HDHD5-AS1, HDIP1, HIKESHI, HPF1, HYCC2, IFT38, IFTAP, ILRUN, INAVA, INKA2, INSYN2A,
INTS13, INTS15, KICS2, KYAT3, LIAT1, LINC02249, LINC02716, LINC02872, LINC02913, LINC03042, LRATD1, LTAP1, LY6S-AS1, MAIP1, MCUB, METTL26, MIDEAS, MIGA2, MIMS1, MINDY2, MINDY3, MINDY4, MIR646HG, MISO1, MOSMO,
MRNIP, MTNAP1, MTRFR, NALF1, NALF2, NKAPD1, NOPCHAP1, OTULINL, PABIR1, PAK6-AS1, PCOTH, PGCKA1, PHAF1, PIMREG, PJVK, PLEKHG7, POPDC1, POU2AF3, PRXL2A, PSME3IP1, QNG1, QTGAL, RAB5IF, RADX, RAMAC,
RBIS, RETREG1, RIMOC1, RIPOR2, RLIG1, RMC1, RMP64, RNF32-DT, RPP38-DT, RTL8A, RTRAF, RUSF1, SACK1B, SAMTOR, SHISAL2A, SHLD2, SIRAL1, SLC49A4, SLF1, SLIRP-OT1, SLX9, SPEN-AS1, SPINDOC, SPMAP1, SPMIP4,
SPMIP5, SPRING1, TAFA4, TASOR, TASOR2, TENT5A, TENT5C, TENT5D, TLCD3A, TLE5, TMEM121B, TMEM132E-DT, TMEM250, TMEM266, TMEM267, TOGARAM1, TRAPPC14, TRMO, TSLIG2, TSLIG3A, UTP4, VCF1, VCF2, VPS35L, VPS50,
WASHC2A, WASHC2C, WASHC3, WDCP, XTBD1, YJU2, ZBED11, ZNF22-AS1, ZNF473CR, ZNG1C, ZNG1E

Set: H3K4me3_Penis Foreskin Keratinocyte Primary Cells
